kinase binding
Dictyostelium discoideum, Gene Ontology annotations

Binding to a kinase, any enzyme that catalyzes the transfer of a phosphate group.

Identifier: GO:0019900
Parent terms: is a enzyme binding
Child terms with annotated genes: protein kinase binding (59)
Aspect: molecular function
Evidence codes: IBA biological aspect of ancestor; IEA electronic annotation; IPI physical interaction

Genes annotated directly (5):
- calA (hypothetical protein): enables, IPI with pgkA PMID:15363631
- cbpJ (NCS-1/frequenin-related protein): enables, IEA
- DDB_G0289571 (hypothetical protein): enables, IEA
- dwwA (WW domain-containing protein): enables, IBA
- rasG (Ras GTPase): enables, IPI with pikA PMID:10473630

Further genes annotated to more specific terms (58):
- abpC (actin binding protein)
- abpE-1 (actin binding protein E)
- abpE-2 (actin binding protein E)
- acbA (acyl-CoA binding protein)
- DDB_G0271728 (hypothetical protein)
- DDB_G0274935 (hypothetical protein)
- DDB_G0277391 (cyclin-related 2 family protein)
- DDB_G0277481 (hypothetical protein)
- DDB_G0277667 (cyclin domain-containing protein)
- DDB_G0279247 (hypothetical protein)
- DDB_G0280425 (hypothetical protein)
- DDB_G0282851 (hypothetical protein)
- DDB_G0285529 (hypothetical protein)
- DDB_G0285531 (hypothetical protein)
- DDB_G0285767 (hypothetical protein)
- DDB_G0286347 (hypothetical protein)
- DDB_G0286485 (hypothetical protein)
- DDB_G0287417 (hypothetical protein)
- DDB_G0288287 (DUF1649 family protein)
- DDB_G0289007 (hypothetical protein)
- DDB_G0289099 (cyclin-like F-box containing protein)
- DDB_G0295785 (cyclin-related 2 family protein)
- DDB_G0302588 (RanBP2-type zinc finger)
- dstC (signal transducer and activator of transcription family protein)
- gemA (Ras-related GTPase)
- gpaD (G-protein subunit alpha 4)
- gpbB (hypothetical protein)
- mip1-1 (MEK1 interacting protein 1)
- mip1-2 (MEK1 interacting protein 1)
- pdeD (beta-lactamase domain-containing protein)
- pdeE (beta-lactamase domain-containing protein)
- pkaR (protein kinase A regulatory subunit)
- prkab (AMP-activated protein kinase beta subunit)
- prkag (AMP-activated protein kinase gamma subunit)
- psaA (puromycin-sensitive aminopeptidase-like protein)
- rac1A (Rho GTPase)
- rac1B (Rho GTPase)
- rac1C (Rho GTPase)
- racA (Rho GTPase)
- racB (Rho GTPase)
- racC (Rho GTPase)
- racD (Rho GTPase)
- racE (Rho GTPase)
- racF1 (Rho GTPase)
- racF2 (Rho GTPase)
- racG (Rho GTPase)
- racH (Rho GTPase)
- racI (Rho GTPase)
- racJ (Rho GTPase)
- racL (Rho GTPase)
- racM (Rho GTPase)
- racN (Rho GTPase)
- racO (Rho GTPase)
- racP (Rho GTPase)
- racQ (Rho GTPase)
- rasD (Ras GTPase)
- rdeA (Hpt domain-containing protein)
- trap1 (heat shock protein Hsp90 family protein)
